# Gingival fibromatosis-aortic root dilatation-facial dysmorphism-intellectual disability syndrome

Organism: Homo sapiens
Source: Orphanet rare diseases and associated genes

Associated genes (1):
- KCNMA1 (potassium calcium-activated channel subfamily M alpha 1): disease-causing germline mutation(s) (loss of function), PMID:311521168

Identifier: ORPHA:664438
Parent terms: is a Rare syndrome with cardiac malformations; is a Malformation syndrome with odontal and/or periodontal component; is a Multiple congenital anomalies/dysmorphic syndrome-intellectual disability; is a Neurological channelopathy of the central nervous system due to a genetic potassium channel defect; is a Genetic multiple congenital anomalies/dysmorphic syndrome-intellectual disability; is a Genetic malformation syndrome with odontal and/or periodontal component
